# Noonan syndrome 6

Organism: Homo sapiens
Source: Alliance of Genome Resources disease annotations
Evidence codes: IAGP association of genotype and phenotype

A Noonan syndrome that has material basis in heterozygous mutation in the NRAS gene on chromosome 1p13.

Associated genes (1):
- NRAS (NRAS proto-oncogene, GTPase): implicated, IAGP

Identifier: DOID:0060584
Synonyms: NS6
Parent terms: is a autosomal dominant disease; is a Noonan syndrome
